# GLIS2 human tf ARCHS4 coexpression

Organism: Homo sapiens
Source: Enrichr library ARCHS4 TFs Coexp
Set type: genes whose expression correlates most with the named gene across public RNA-seq samples
Resource: http://amp.pharm.mssm.edu/archs4

Genes (299):
ABL1, ACTN4, ADAM33, ADAMTS2, ADAMTS7, ADAMTSL1, ADGRA2, AEBP1, AFAP1, AGRN, AKT1, AKT1S1, AMOTL2, ANGPTL2, ANKRD52, ANTXR1, AP3D1, APP, ARFGAP1, ARHGAP23, ARHGEF17, ATN1, B4GALNT4, B4GALT2, BCAR1,
BCL9L, BGN, BMP1, BTBD2, C1R, CAPNS1, CASKIN2, CAVIN1, CCDC80, CCN1, CD151, CD248, CD276, CD81, CDC42BPB, CDC42EP1, CDC42EP4, CDH24, CDR2L, CELSR3, CEMIP, CENPB, CEP170B, CHPF, CHST3,
CIC, CKAP4, CNOT12, COL16A1, COL1A1, COL1A2, COL5A1, COL6A1, COL6A2, CPZ, CREB3L1, CRTAP, CSNK1E, CTIF, CUEDC1, CUL7, CYB5R3, CYTH3, DAB2IP, DAG1, DAPK3, DCN, DDR1, DDR2, DHCR7,
DLG5, DLGAP4, DMPK, DVL1, DVL3, EFEMP2, EFS, EHD2, EMILIN1, EPAS1, EPHB4, EPN1, ERF, EVC, EXT1, FAM171A2, FAM234A, FANCB, FASN, FBLN2, FBLN5, FBN1, FBXL19, FGFRL1, FMOD,
FN1, FOXP4, FSCN1, FSTL1, FZD2, GALNT2, GAS1, GAS6, GIPC1, GPC1, GPR153, GPSM1, HDLBP, HEG1, HTRA1, IGFBP4, IGFBP7, INF2, INPPL1, ISLR, ITGA11, ITGB5, ITGBL1, KANK2, KDELR1,
KIRREL1, KIRREL2, KLC2, LAMA5, LAMB1, LAMB2, LAMC1, LARP6, LLGL1, LOX, LOXL1, LOXL2, LRFN4, LRP1, LRP3, LRP5, LRRC59, LTBP2, LTBP3, LTBP4, LZTS2, MAP3K6, MAP4, MARVELD1, MEGF6,
MEGF8, METRN, MFAP4, MFGE8, MGAT4B, MLLT1, MMP2, MRC2, MRGPRF, MTCL2, MTSS2, MXRA5, MXRA7, MXRA8, MYL9, MYO1C, MYOF, NACC1, NAV1, NBL1, NCOR2, NDST1, NECTIN1, NELFB, NFATC4,
NFE2L1, NFIC, NFIX, NHERF2, NIBAN2, NID2, NKAIN4, NLGN2, NOTCH3, NPDC1, NR2F6, NUMBL, NXN, OBSL1, OSMR, P3H3, PARVA, PAX7, PCDHGC3, PCGF2, PCOLCE, PDGFRB, PDLIM7, PHLDA3, PHLDB1,
PIK3R2, PIP5K1C, PLBD2, PLCD3, PLEC, PLOD1, PLPP3, PLXNA1, PLXNB1, PLXNB2, PODN, POFUT2, PPDPF, PPP1R26, PRELP, PTGIS, PTK7, PTMS, PTOV1, PTPN23, PXDN, QSOX1, RAB11FIP3, RAB11FIP5, RAI1,
RARG, RECK, RHBDF1, RING1, RIPOR1, RP11-958N24.1, RPRML, RPS6KA2, RRAS, SCAF1, SCARA3, SCARF2, SCRIB, SDF4, SELENON, SERPINH1, SH3BP4, SH3GL1, SH3PXD2A, SHISAL1, SIX5, SKI, SLC12A4, SLC2A4RG, SLC4A2,
SLIT3, SMOC1, SMTN, SNED1, SNX33, SOD3, SORBS3, SREBF1, SSC5D, STC2, SYDE1, TAOK2, TBC1D16, TEAD1, TEAD3, TFE3, THBS2, TIMP2, TMEM119, TMEM132A, TMEM184B, TNRC18, TNS2, TRAF7, TRAM2,
TRIM8, TRIOBP, TRIP6, TSPAN11, TSPAN4, TSPAN9, TTYH3, TWIST2, VASN, VAT1, VEGFB, VPS37D, WIZ, WNT5B, YAP1, ZC3H7B, ZCCHC24, ZDHHC8, ZFAND3, ZFP41, ZNF205, ZNF219, ZNF358, ZNF629
